Lymphoblastoid BTO:0000773 X126.126 HM43.GM12878
Homo sapiens, Enrichr library ProteomicsDB 2020

Set type: proteins with high abundance in a cell line or tissue by mass spectrometry
Resource: https://www.proteomicsdb.org/

Genes (255):
STX18, SNRNP40, TSN, DDB2, MANSC1, MRPS30, KYAT1, COX7A2L, PDCD6IP, SUMO3, MCM3, DCTN2, CRYZ, FBXO11, CIP2A, IGHG3, ARHGAP39, KDM4C, URB2, EIF4A2, MESD, USP40, PACSIN2, TOP1, ACIN1,
SEC24C, ARMC1, PSMA4, USP6NL, CIBAR2, ETV2, IGKV1-6, TSPAN10, CBFA2T2, ZBTB2, SREBF2, OSBP, GMPPB, ELOB, C19orf53, MRPL17, MRPS15, MIX23, RASAL3, INPP5D, CENPB, IFI44L, CYFIP2, SSR3, FHIP2A,
SELPLG, KDM6A, CTSH, ATAD3A, DDX50, DDX3Y, RPL26L1, TMEM179B, SHOC2, SMARCD2, VBP1, NMI, KNSTRN, PTPN1, PTBP3, SLC7A11, ARCN1, LMTK2, UBE2D1, HCFC1, NDUFV1, RSL1D1, GNL3L, ARMC6, CSPP1,
UBAP2L, ANKZF1, TNRC6C, RWDD1, EEF1E1, NOP2, TRERF1, TRUB1, ADK, EMC6, CASZ1, NFKB1, COX14, EIF3C, NT5C2, MX2, EXOSC5, TYK2, HBS1L, HK2, AKR1A1, PRPF40A, BCAT2, MTMR1, SLC43A3,
DNAAF10, PTPRCAP, COPS4, RAE1, GTF2IRD1, LRCH3, SOAT1, NDEL1, SENP6, FAAP100, TNRC18, AP4B1, ACYP2, CYRIB, IDH3G, IGHV1-2, CSTF1, MON2, BMS1, CARS1, NOL12, SF3B1, SNX14, DCUN1D5, PHF21A,
LYST, LARP6, NDUFA12, PRPF8, HLA-DQA2, SIK2, NOC2L, COPA, BPNT1, CYB561A3, PPIL3, AP1B1, STARD13, SRF, MRPS11, PLXNA2, OSBPL9, GATM, ADAT1, EIF2B1, DENND2D, DTYMK, RASSF2, ABI3, CD37,
VAV2, RAB3GAP2, RILPL2, PHF12, SLC39A11, NUDCD1, NAT10, MS4A1, HDGFL3, FCER1G, BARD1, GDE1, YARS2, MRPS34, TCL1A, POU2AF1, BZW1, SLAMF1, TTC21B, NUP85, CD48, IL4I1, SLC39A7, ZNF622, SEC62,
RGL2, MRPL9, MRPS28, LATS1, HLA-DPA1, LIME1, EPC1, ARL6, ITGB8, SMC2, NUP54, NT5DC4, TRIM25, DDB1, BTAF1, AP1G1, DIMT1, PPP1R16B, MAT2A, U2SURP, EHD4, NAA10, PPOX, GPS1, NFYB,
SMC4, EVI5, TPCN1, CHCHD2, CERS6, ARF3, C1D, STARD9, ENPP4, ILKAP, USP14, FAM120A, PIGO, KLHL34, TAP2, ZNF598, BET1, DDX3X, SLIT3, HAAO, TBC1D22A, SMAP1, TBX3, POLI, GNG2,
MMS19, CAMK2D, MCM4, OXCT1, UVRAG, SNRPA1, LITAF, ADPGK, BCOR, AHDC1, SLC15A4, SDHC, POLD1, REST, GBP1, CYP7B1, RB1, CCDC117, MT-CO1, CCDC43, DNAJB11, GPR183, ICAM3, ISG20, RPL36A,
PPHLN1, TSPAN3, LYPLAL1, RAB1A, ERAP2
